# transcription elongation from rna polymerase i promoter

Organism: Homo sapiens
Source: Harmonizome dataset GO Biological Process Annotations 2015
Set type: biological process

The extension of an RNA molecule after transcription initiation and promoter clearance at an RNA polymerase I specific promoter by the addition of ribonucleotides catalyzed by RNA polymerase I. (Gene Ontology, GO_0006362)

Genes (29):
- CDK7 (cyclin dependent kinase 7)
- POLR1C (RNA polymerase I and III subunit C)
- POLR1D (RNA polymerase I and III subunit D)
- ERCC6 (ERCC excision repair 6, chromatin remodeling factor)
- POLR2H (RNA polymerase II, I and III subunit H)
- GTF2H4 (general transcription factor IIH subunit 4)
- POLR2L (RNA polymerase II, I and III subunit L)
- TAF1C (TATA-box binding protein associated factor, RNA polymerase I subunit C)
- ERCC2 (ERCC excision repair 2, TFIIH core complex helicase subunit)
- GTF2H5 (general transcription factor IIH subunit 5)
- POLR2F (RNA polymerase II, I and III subunit F)
- CCNH (cyclin H)
- ERCC3 (ERCC excision repair 3, TFIIH core complex helicase subunit)
- GTF2H3 (general transcription factor IIH subunit 3)
- POLR1F (RNA polymerase I subunit F)
- POLR1H (RNA polymerase I subunit H)
- TAF1A (TATA-box binding protein associated factor, RNA polymerase I subunit A)
- TAF1D (TATA-box binding protein associated factor, RNA polymerase I subunit D)
- POLR1G (RNA polymerase I subunit G)
- TAF1B (TATA-box binding protein associated factor, RNA polymerase I subunit B)
- POLR1E (RNA polymerase I subunit E)
- POLR1B (RNA polymerase I subunit B)
- GTF2H1 (general transcription factor IIH subunit 1)
- POLR1A (RNA polymerase I subunit A)
- POLR2K (RNA polymerase II, I and III subunit K)
- TBP (TATA-box binding protein)
- POLR2E (RNA polymerase II, I and III subunit E)
- MNAT1 (MNAT1 component of CDK activating kinase)
- UBTF (upstream binding transcription factor)

Link: http://amigo.geneontology.org/amigo/term/GO:0006362
